# positive regulation of gluconeogenesis

Organism: Caenorhabditis elegans
Source: Gene Ontology annotations
Aspect: biological process
Evidence codes: IBA biological aspect of ancestor; IEA electronic annotation

Any process that activates or increases the frequency, rate or extent of gluconeogenesis.

Genes annotated directly (1):
- scpl-3 (CTD small phosphatase-like protein 3;FCP1 homology domain-containing protein): involved in, IEA

Genes annotated directly: involved in, IBA (4):
- aakg-1 (CBS domain-containing protein)
- aakg-2 (CBS domain-containing protein)
- aakg-4 (CBS domain-containing protein)
- aakg-3 (CBS domain-containing protein)

Identifier: GO:0045722
Synonyms: up regulation of gluconeogenesis; up-regulation of gluconeogenesis; upregulation of gluconeogenesis
Parent terms: is a regulation of gluconeogenesis; is a positive regulation of biosynthetic process; is a positive regulation of glucose metabolic process
Regulates: positively regulates gluconeogenesis
